Organism: Mus musculus
Source: Mouse Genome Informatics, Mammalian Phenotype annotations of single-gene genotypes

Genes whose perturbation gives this phenotype (2):
- Alx1 (ALX homeobox 1): Alx1<tm1Crm>/Alx1<tm1Crm> PMID:8673125
- Frem2 (Fras1 related extracellular matrix protein 2): Frem2<my>/Frem2<my> PMID:8055142

Phenotype: meroanencephaly
type of anencephaly in which the brain and cranium are present in rudimentary form
Identifier: MP:0002778
Parent terms: is a anencephaly
